# intracranial embolism

Organism: Drosophila melanogaster
Source: Alliance of Genome Resources disease annotations
Evidence codes: IEA electronic annotation

Blocking of a blood vessel in the SKULL by an EMBOLUS which can be a blood clot (THROMBUS) or other undissolved material in the blood stream. Most emboli are of cardiac origin and are associated with HEART DISEASES. Other non-cardiac sources of emboli are usually associated with VASCULAR DISEASES.

Associated genes (1):
- CG9701 (uncharacterized protein): implicated via orthology, IEA based on KL (Hsa)

Identifier: DOID:4372
Synonyms: Brain Emboli; Brain Embolism; Brain Embolus; Cerebral Emboli; Cerebral Embolism; Cerebral embolism with cerebral infarction
Parent terms: is a cerebrovascular disease; is a Intracranial Embolism and Thrombosis
